# JUNB (JunB proto-oncogene, AP-1 transcription factor subunit)

Organism: Homo sapiens
Source: ChEA3 tissue library, upper GI
Content: genes co-expressed with the factor in samples of this tissue

Co-expressed genes (300):
CSRNP1, ZFP36, SOCS3, IER2, DUSP1, THBD, EGR1, FOSB, NFKBIZ, MTND1P32, GADD45B, IRF1, PPP1R15A, CEBPD, BCL3, KLF4, RP11-763B22.11, MEDAG, ARID5A, AP000662.9, C11orf96, SBNO2, PDCD1, GRN, MCL1,
OTOP3, LAG3, HCRTR1, RP11-408E1.1, SELP, SLURP1, RHOB, ALDH3A1, MZF1, ID1, PER1, ZBTB7B, SETP2, BNIP3P33, TENT5B, RNF225, SLC6A1, RP11-61D1.2, TTC22, PCDHAC2, RP1-6P5.2, PROM2, KLK11, HLA-E, PTGS2,
HMOX1, MAB21L4, KLK7, RBM22P3, XCL1, FTOP1, HSPB1, CH17-39B16.5, AC011513.3, GRK6P1, NR4A1, BRME1, LRP10, CTSK, TGM1, TMPOP2, AKR1A1, BHLHE40, KLK13, AQP7P2, SBSN, EVPL, BMAL1, RHCG, TOB1,
KIT, SSTR3, MAP3K6, NPW, RP11-393N4.2, GSN, NCCRP1, CRYBG2, FOSL2, GLTP, NFKBIA, RP11-434D2.10, GEM, RP11-829H16.2, SIRAL2, CASQ2, ABCB10P4, PGLYRP3, BMP5, NIBAN2, CFD, SPRR1A, CH25H, AC079448.1, TIFA,
TSPO, PKP3, ADAMTSL4, JUND, SACK1G, GJB6, KRT13, KRT6A, GNA15, RNH1, S100A9, GAL3ST4, CTC-470E21.1, A2ML1, PTK6, CA12, GPX3, FBXW5, MUC21, BTG2, SELENOM, S1PR4, PFKL, TGM3, FOS,
RP11-15E1.6, IL1R2, LYNX1, USP9YP28, AC107983.4, FCGR3B, TSPYL2, PI4KAP1, TRPM4, VSIG10L, KRT16P1, IL1RN, NR1H2, RND3, ESRRA, CWH43, RP11-958N24.1, MYC, CLTB, HR, AC004076.9, LTB4R2, KRT6C, PLCD1, TOM1L2,
AC005363.9, AQP3, NOTCH3, ECM1, RPS23P7, ADH7, S100A8, ALG5, IRF2, CYP4B1, SPTBN4, RP11-241F15.9, SPRR3, PPL, KRT6B, MZT1P1, DDX3X, HSPA1B, RP11-259P15.1, GS1-184P14.2, C7, UGT1A7, RP11-1212A22.1, EDN3, KRT4,
UBE2FP2, ANKRD30BL, CLCN1, CRNN, UBC, TST, RP11-680L20.1, BTAF1, OR8B7P, SPTBN2, S100A1, SPRR1B, SPRR2A, PMS2P1, MYO3B, BTBD18, STAT3, KRT16P3, G0S2, TRIM29, CES2, RP11-22C11.1, STOM, PLEKHM1, LYPD3,
MXD1, ATF3, EPS8L2, C1orf56, GJB2, PKD1P5, DNAJB4, RASAL1, HERPUD1, AC114812.9, NUAK2, NPHP4, AKR1C4, ADAM33, SNAI1, SFN, ZNF730, NBEAL2, RP11-598D12.4, IL17RC, IGHEP2, PLEKHG6, DKK4, RPL29P7, EPHA2,
NFATC1, ZAP70, CDC42BPG, PLA2G3, DUOX1, SERPINB1, FCGRT, RASSF5, SCNN1B, NLRX1, CYBC1, UGT1A5, MAL, RP11-757O6.6, ASAP3, MXRA8, DSG3, ALOX15B, ITPKC, PLXDC2, CYSRT1, RAP2B, VAV3, PKD1P1, SPTY2D1,
PGD, HTR2B, ETV3, TMPRSS11D, GGTA1P, RPL11P5, RAPGEFL1, HS3ST3A1, PTP4A3, ATP10B, PRSS27, IVL, FUT6, S100A16, IL4R, SERP1, PI3, PCED1CP, TIMM9P1, KLK12, BCL2A1, SCARA5, STK40, AMD1, NXPE2,
ABCB6, YBX3, ALS2CL, GRHL3, SEMA4B, MVP, TRIB1, IQSEC3P1, GABRE, CRISPLD2, PACS2, OTOP1, RP11-314N13.10, C8G, PPP1R3C, NEK7, MGP, AEBP1, ST3GAL4, UGT1A4, ARHGAP27, FKBP8, CDCA4P2, SERPINB12, MUSTN1
